negative regulation of sodium ion transport
Bos taurus, Gene Ontology annotations

Any process that decreases the frequency, rate or extent of the directed movement of sodium ions (Na+) into, out of or within a cell, or between cells, by means of some agent such as a transporter or pore.

Identifier: GO:0010766
Parent terms: is a regulation of sodium ion transport; is a negative regulation of monoatomic ion transport
Regulates: negatively regulates sodium ion transport
Child terms with annotated genes: negative regulation of sodium ion transmembrane transport (4)
Aspect: biological process
Evidence codes: IEA electronic annotation

Genes annotated directly (2):
- NEDD4 (NEDD4 E3 ubiquitin protein ligase): involved in, IEA
- NEDD4L (NEDD4 like E3 ubiquitin protein ligase): involved in, IEA

Further genes annotated to more specific terms (3):
A0AAA9TJD5, COMMD1, OSR1
